Organism: Homo sapiens
Source: Harmonizome dataset GO Molecular Function Annotations 2025
Set type: molecular function
Association: gene-molecular function associations from curated gene annotations
Measurement: association by literature curation

Genes (2):
- MAP2K4 (mitogen-activated protein kinase kinase 4)
- MAP2K7 (mitogen-activated protein kinase kinase 7)

Gene set: JUN kinase kinase activity
Catalysis of the phosphorylation of tyrosine and threonine residues in a c-Jun NH2-terminal kinase (JNK), a member of a subgroup of mitogen-activated protein kinases (MAPKs), which signal in response to cytokines and exposure to environmental stress. JUN kinase kinase (JNKK) is a dual-specificity protein kinase kinase and requires activation by a serine/threonine kinase JUN kinase kinase kinase. (Gene Ontology, GO_0008545)
Link: http://amigo.geneontology.org/amigo/term/GO:0008545
